Disease: hereditary spastic paraplegia 73
Species: Xenopus tropicalis
Database: Alliance of Genome Resources disease annotations
Description: A hereditary spastic paraplegia that has material basis in mutation in the CPT1C gene on chromosome 19q13.
Identifier: DOID:0110818
Synonyms: autosomal dominant spastic paraplegia 73; autosomal dominant spastic paraplegia type 73; SPG73
Parent terms: is a autosomal dominant disease; is a hereditary spastic paraplegia
Evidence codes: IEA electronic annotation

Associated genes (1):
- cpt1al (carnitine palmitoyltransferase 1A (liver) like): implicated via orthology, IEA based on CPT1C (Hsa)
